Human rhinovirus A8 1B
Homo sapiens, Enrichr library Virus-Host PPI P-HIPSTer 2020

Set type: human proteins that interact, or are predicted to interact, with a virus or viral protein
Resource: http://phipster.org/

Genes (19):
- APP (amyloid beta precursor protein)
- FN1 (fibronectin 1)
- GRB2 (growth factor receptor bound protein 2)
- SRC (SRC proto-oncogene, non-receptor tyrosine kinase)
- STAT1 (signal transducer and activator of transcription 1)
- YWHAB (tyrosine 3-monooxygenase/tryptophan 5-monooxygenase activation protein beta)
- YWHAZ (tyrosine 3-monooxygenase/tryptophan 5-monooxygenase activation protein zeta)
- SFN (stratifin)
- SVEP1 (sushi, von Willebrand factor type A, EGF and pentraxin domain containing 1)
- CD55 (CD55 molecule (Cromer blood group))
- YWHAH (tyrosine 3-monooxygenase/tryptophan 5-monooxygenase activation protein eta)
- ITGA4 (integrin subunit alpha 4)
- SELP (selectin P)
- CD46 (CD46 molecule)
- NPM1 (nucleophosmin 1)
- YWHAG (tyrosine 3-monooxygenase/tryptophan 5-monooxygenase activation protein gamma)
- CSMD3 (CUB and Sushi multiple domains 3)
- YWHAQ (tyrosine 3-monooxygenase/tryptophan 5-monooxygenase activation protein theta)
- YWHAE (tyrosine 3-monooxygenase/tryptophan 5-monooxygenase activation protein epsilon)
